# interleukin-11 binding (GO:0019970)

Organism: Rattus norvegicus
Source: miEAA, GO Annotations indirect mature

microRNAs (1):
rno-miR-17-5p
